Structure: deutocerebrum
Species: Drosophila melanogaster
Database: Alliance of Genome Resources curated wild-type expression
Description: Neuromere of the antennal segment, located between the protocerebrum and tritocerebrum, connected to antennal nerve trunk (Urbach and Technau, 2003; Ito et al., 2014).
Identifier: FBbt:00003923
Synonyms: deuterocerebral neuromere; deuterocerebrum; deutocerebral neuromere
Parent terms: is a neuromere; part of antennal segment; part of supraesophageal ganglion
Child terms with annotated genes: embryonic deutocerebrum (8); deutocerebral neuroblast (31); larval deutocerebrum (46); antennal lobe (241); adult deutocerebrum (207); antennal lobe commissure (6)

Genes expressed here (4):
- ems (empty spiracles): (embryonic stage 15, in situ reporter) PMID:11731230
- oc (ocelliless): (embryonic stage 13, RNA in situ) PMID:12702651; (embryonic stage 14, RNA in situ) PMID:12702651
- unpg (unplugged): (embryonic stage 14, in situ reporter) PMID:12702651; (embryonic stage 13, in situ reporter) PMID:12702651
- Wnt5 (Wnt oncogene analog 5): (pupal stage P5, in situ reporter) PMID:25378162

Further genes annotated to more specific terms (277):
14-3-3epsilon, 5-HT2A, 5-HT7, ac, alpha-Cat, alrm, anox, aop, Appl, apt, Arc1, arm, AstA, ato, brp, brv1, bsk, btd, Btk, bun, Bx, Ca-alpha1T, caps, cas, ced-6,
CG14207, CG1640, CG1648, CG2162, CG6724, ChAT, chrb, DAT, DCP2, Dh31, Dh44, DIP-epsilon, DIP-gamma, dlg1, dnc, dome, Dop1R1, Dop2R, DopEcR, Dr, Drep2, drk, drl, Drl-2, drpr,
dysc, e, Eaat2, en, Ent2, esg, ey, Fas2, Fas3, Fkbp14, fkh, for, Frmd5, fru, fuss, Gad1, Galphaq, gb, Gfrl, Gr21a, Gr28a, Gr2a, Gr5a, Gr63a, Gr64b,
Gr64f, Gr66a, gsb, hb, hec, Hel89B, hep, hh, hkb, homer, Hsp110, hth, IA-2, ind, Indy, Ir25a, Ir31a, Ir40a, Ir41a, Ir64a, Ir68a, Ir75a, Ir75d, Ir76a, Ir76b,
Ir84a, Ir8a, Ir92a, Ir93a, Ir94e, kcc, klu, kra, krz, l(1)sc, lab, lbe, lilli, lncRNA:let7C, lncRNA:sphinx, lola, lz, mGluR, Mip, mir-210, mir-let7, mirr, Mmp2, Mocs1, Moe,
Ms, Myo31DF, nemy, Nf1, nompC, Nplp1, nrv2, Nrx-1, Ntan1, nub, Octalpha2R, Octbeta3R, Or10a, Or13a, Or19a, Or19b, Or1a, Or22a, Or22b, Or22c, Or23a, Or24a, Or2a, Or30a, Or33a,
Or33b, Or33c, Or35a, Or42a, Or42b, Or43a, Or43b, Or45a, Or45b, Or46a, Or47a, Or47b, Or49a, Or49b, Or56a, Or59a, Or59b, Or59c, Or63a, Or65a, Or65b, Or65c, Or67a, Or67b, Or67c,
Or67d, Or69a, Or71a, Or74a, Or7a, Or82a, Or83a, Or83c, Or85a, Or85c, Or85d, Or85e, Or85f, Or88a, Or92a, Or94b, Or98a, Or9a, orb, Orco, Pdcd4, Pde11, pdm2, peb, per,
PICK1, Poxn, PsGEF, ptc, Ptp10D, qsm, Rab1, Rab10, Rab11, Rab14, Rab18, Rab19, Rab2, Rab21, Rab23, Rab26, Rab3, Rab30, Rab35, Rab39, Rab4, Rab5, Rab6, Rab7, Rab8,
Rab9, RabX1, RabX4, RabX6, Rdl, robo1, robo2, robo3, run, Rx, sc, sca, scrib, Sema1a, Sema2a, Sema2b, SerT, sfl, SIFa, SLC22A, sli, Slob, slp1, sNPF, sNPF-R,
stmA, sv, svp, Sxl, Sytbeta, t, Tab2, tap, Task6, Task7, Tdc2, Ten-a, Ten-m, tim, Tk, TkR99D, tll, Toll-6, Toll-7, toy, Tsp42Ef, TyrR, TyrRII, VGAT, VGlut,
vnd, wg
